GOBP_COAGULATION
Homo sapiens, MSigDB 2026.2.Hs, GO biological process

coagulation

Exact source: GO:0050817

Members (210):
KLKB1, MMRN1, SEMG2, FGB, PDPN, AXL, ITPK1, HNF4A, F2RL3, CD40, ANO6, THBS1, SERPINF2, SELP, FGA, EMILIN2, FERMT3, GNA12, PLEK, ANGPTL6, DGKG, DGKZ, DGKD, CTSG, APOH,
SH2B3, CYP4F11, BLOC1S4, SVEP1, LYN, CYP4F2, FCER1G, F12, PLAU, SYK, F2RL2, CPB2, PROCR, PDGFA, ADAMTS18, F2RL1, EPHB2, DGKK, GP1BA, PRKCA, GATA1, KNG1, ADGRG1, ENPP4, HS3ST5,
PABPC4, FGG, PLCG2, GNAQ, SERPINB2, VWF, COL3A1, PLA2G4A, DGKE, P2RY1, ANGPT2, PLAUR, APOE, JMJD1C, HGFAC, THBD, PRDX2, MYL9, HTR2A, CD36, F8, ADTRP, FAP, F9, ADAMTS13,
METAP1, MAPK14, GP9, USF1, ANGPTL1, PIK3CG, ANGPTL2, SCUBE1, GNAS, CD40LG, RAP2B, SRC, ILK, FIBP, SERPINE2, EMILIN1, ANGPTL7, TSPAN8, IL6, ANXA5, DGKQ, ST3GAL4, PRKG1, FOXA2, IL6R,
MPIG6B, ENTPD1, PLG, ANGPT4, ADRA2C, NOS3, CELA2B, SEMG1, F5, TUBB1, PLSCR1, SMPD1, F11R, F13B, C1QTNF1, PEAR1, FUNDC2, PROC, ADORA2A, HPSE, TLN1, ITGA2, VAV1, TEC, TMX1,
ITGB3, WAS, HRG, LCK, PF4, F10, PPIA, SERPIND1, KRT1, F2, CD9, F3, ANGPT1, MYL12A, NFE2L2, FBLN1, PDGFRA, GP1BB, MFSD2B, HBB, SERPINE1, PLAT, MIR19B1, TYRO3, PIK3CB,
DGKI, AK3, F11, C4BPB, PROZ, FGL1, FLNA, PROS1, CD59, ADRA2B, HSPB1, CELA2A, VCL, SERPINA10, GP6, PAFAH2, DGKB, UBASH3B, FN1, ADRA2A, IL6ST, TBXA2R, JAK2, CLIC1, F13A1,
DGKH, CEACAM1, TLR4, P2RY12, PRKCQ, ALOX12, SERPINC1, RASA3, F2R, DGKA, TREML1, TFPI, STXBP3, ANGPTL4, VAV2, ACTG1, ITPR3, F7, VPS33B, GGCX, PRKCD, VAV3, SLC6A4, ACTB, EDN1,
STXBP1, CAV1, VKORC1, PDGFB, PIK3CA, VTN, CSRP1, SAA1, BLOC1S3, GP5
